Organism: Homo sapiens
Source: ChEA3 tissue library, lymphatic
Content: genes co-expressed with the factor in samples of this tissue

Co-expressed genes (300):
ZNF253, CNTRL, ZNF594, ZNF107, ZNF141, CTD-2245F17.3, TUT4, NCOA3, ZNF826P, STRBP, RESF1, ZNF708, ZNF506, UGT8, BOD1L1, TLR7, ZNF860, ZNF678, PTPN2P1, SMC6, ZNF780B, ZNF418, ZNF439, ZNF493, TMEM182,
CHD2, ESCO1, ZNF587P1, ESR2, SCAF11, ZNF585A, ATP2B1, BPTF, MS4A1, DMXL1, TCEANC2, SP140, ZNF726, ZNF91, TBCK, DEPDC5, GLYATL1B, DOP1A, PARP15, JMJD1C, TRIM38, DDX6, ZNF626, KRABD5, RP11-313J2.1,
RALGPS2, YES1P1, ZSCAN12, STX7, MYCBP2, SETX, ZNF606, DOCK11, ZNF430, ZNF714, ZNF66, AC010086.1, BTBD6P1, ZNF721, GRK3, ZNF43, ZSCAN30, SMG1, ZNF100, ZNF528, BCL2, SNX29P1, TLR6, XKR9, ZNF793,
HNRNPA1P2, CDK12, IKZF3, USF3, BRD10, CTC-281F24.3, GS1-124K5.2, ZNF260, CDK14, SPG11, LPAR5, ZNF85, FAM177B, ZNF814, AFF3, RP11-460N11.2, ARID1B, BLOC1S6, RUNDC1, MAP3K1, MORC3, CTB-133G6.1, ICE2, CHD7, MGA,
ZNF268, FCHSD2, COL19A1, SP100, USP34, ZNF440, CD180, ZNF441, MARCHF1, BANK1, QRSL1, PPM1K, ZNF681, VPS13C, ZNF33A, ZNF675, ATP9B, CCSER1, XRCC2, SLC60A2, ZNF585B, ZNF525, C4orf36, PLEKHF2, ST6GAL1,
CEP135, GLRA3, PBRM1, ZNF329, ZNF559-ZNF177, ZNF480, AKAP9, ZNF836, NSD1, PTP4A1P3, VPS13B, ARF4P4, PDE7A, ZNF827, ZNF175, SHISAL2A, ZNF397, ATF7IP, TTC21A, MPV17L, ZFP62, HLA-DQA1, ZNF226, ZNF551, C12orf42,
CHD6, ZSCAN29, SETD2, AC074141.3, RHBDD1, ZNF660, ITSN2, LRRC18, ZNF233, KDM4C, ZNF790, RIMBP3C, ZNF546, OMA1, CYSLTR1, TNRC6B, HTN3, ZNF776, ALMS1, CENPC, ZNF791, ORC4, MTND5P5, ZNF101, CYB5R5,
ZNF320, ZNF510, ATRX, UTY, GPALPP1, ZNF644, CHML, RP11-307A17.2, SHOC2, ZNF740, RNF169, EP300, RP11-386I23.1, INO80, CTD-2561J22.2, CNOT1, LRCH3, GRAPL, PCDHGA8, ASH1L, MS4A14, PCF11, PRKCE, ZNF782, WDPCP,
TPMTP2, SLC38A1, ZNF93, CEP295, DCAF16, USP6NL, SUDS3, GPLD1, MAB21L3, BTLA, RP11-12A2.1, ZNF880, PHC3, LRRC37A2, PRRC2C, CDK13, COA1, RBM12B, ZNF527, RABEP1, AC002400.1, ZNF610, ZNF623, TRANK1, AKAP13,
GVINP1, CHD8, IFNLR1, L2HGDH, FCMR, PHIP, ZNF254, TMEM131L, NEMF, TLR10, ZNF432, MYLK3, SECISBP2L, UBXN7, LRRC37A4P, DNAJC10, ZFC3H1, AP000769.1, ZNF852, NIPBL, PAX5, ZNF8, BIRC6, TRAK1, ZFP14,
MED1, ZNF407, ITPR1, POU2F1, SMAD2, ZNF37A, ZNF285, CHL1, PHF3, ERBIN, ANKRD26P3, ZNF738, MDN1, ZNF549, ZNF616, QTRT2, ZNF84, SMARCC1, TP53BP1, UPF2, ARHGAP24, ASB14, AC011816.1, DCAF17, RP11-274B21.1,
RP11-10O17.1, C12orf76, ZNF417, TAF4B, RP11-564A8.8, SPDYE3, TAS2R30, RP11-454P7.1, SYNRG, BNIP3P41, RP11-39E3.4, ELK4, MED28, AGO3, ZNF621, ZBTB24, WDR33, ANKRD44, RBAK, TLK1, ZNF33BP1, ANKRD36BP2, ZNF674, RP11-79J24.1, ATP6V0A2

Transcription factor: ZNF737 (zinc finger protein 737)
